oxidoreductase activity, acting on CH-OH group of donors
Arabidopsis thaliana, Gene Ontology annotations

Catalysis of an oxidation-reduction (redox) reaction in which a CH-OH group act as a hydrogen or electron donor and reduces a hydrogen or electron acceptor.

Identifier: GO:0016614
Parent terms: is a oxidoreductase activity
Child terms with annotated genes: lactate dehydrogenase activity (5); malate dehydrogenase activity (15); oxidoreductase activity, acting on the CH-OH group of donors, NAD or NADP as acceptor (177); oxidoreductase activity, acting on the CH-OH group of donors, cytochrome as acceptor (4); oxidoreductase activity, acting on the CH-OH group of donors, oxygen as acceptor (45); oxidoreductase activity, acting on the CH-OH group of donors, quinone or similar compound as acceptor (1); glycolate dehydrogenase activity (1); hexitol dehydrogenase activity (1); (2R)-oxo-acid reductase activity (1); ketoreductase activity (2); (S)-2-hydroxyglutarate dehydrogenase activity (2); alkan-1-ol dehydrogenase (acceptor) activity (2); (R)-2-hydroxyglutarate dehydrogenase activity (1)
Aspect: molecular function
Evidence codes: IEA electronic annotation

Genes annotated directly: enables, IEA (25):
AT1G14185 G6PD1 AT1G54870 AT4G19380 G6PD4 AT4G28570 AT1G14190 G6PD5 AT1G73050 AT1G03990 G6PD2 G6PD3 HTH G6PD6 FAO3 AT3G05260 AT5G18210 AT3G04000 AT5G51950 AT4G13180 AT3G03980 AT5G51930 AT1G12570 AT3G56060 KCR2

Further genes annotated to more specific terms (212):
AT5G62420, PGDH, ELI3-2, DRL1, AT5G06580, GLDH, LEA4-5, AT1G09480, AT5G44390, AT1G32780, AKR4C8, GulLO1, AT5G24760, cICDH, AT4G29120, AT4G20840, AKR4C11, ABA2, NYC1, CYP76C4, AK-HSDH II, HDH, NAD-ME1, AT1G09500, AT1G76470,
ATCAD4, NADP-ME1, GLYR2, AT4G20860, AT2G43420, mMDH2, ELI3-1, GulLO4, 3BETAHSD/D1, AT1G01500, AT3G01010, AT3G19480, AT1G59960, AT4G20820, NADP-ME4, AT1G66800, GulLO2, AT1G22440, DXR, AT1G26390, AT5G21060, MEE32, AT1G09510, D2HGDH, AT3G02360,
BAN, AT1G30760, PMDH1, GulLO6, IDH-III, PLR1, AT3G56840, AT1G71170, AT1G26380, AT1G16350, mMDH1, AT1G71180, MFP2, MUM4, EM1, NADP-ME3, GOX1, ATB2, 3BETAHSD/D2, AT1G59950, AT3G58610, AT4G20800, AT4G33670, AT1G24360, AKR4C10,
MDH, AT1G51410, AT5G44400, CAD3, GPDHC1, AT1G19900, GOX2, HAOX1, AN, IMD3, FLDH, AT1G34575, c-NAD-MDH2, IDH2, AT2G45630, CAD1, AT1G80555, CAD6, AT1G26410, AT1G25460, TKPR2, IDH-VI, SDR1, AT5G41670, PMDH2,
HOT5, IDH-V, FDH, IMD1, AT5G28310, CCR2, ECH2, AT1G60680, AT5G61830, LEA7, IDH1, HMG1, AT5G44410, CAD5, AT1G75180, PHS1, AT1G60750, DFR, AT5G14700, AT5G01670, UGD3, GLYR1, TSC10A, CAD2, ICDH,
CCR1, UGD1, MEE23, AT1G26420, AT5G44440, AT1G22430, AT1G01800, AT1G26400, AT1G30740, HPR3, AT2G21260, SAG13, AT1G09490, AT4G22110, SDR2, AT1G01980, AIM1, AT5G14590, AT4G20830, AT1G30720, HMG2, AT1G64710, HPR, AT2G33630, NADP-ME2,
AT1G79470, SDP6, AT1G10810, AT2G34810, HSD1, AT1G30700, NRS/ER, AT3G15290, AT1G10310, AT5G34780, IMD2, AT2G21250, AT2G02400, AT5G19440, AT2G23910, CRL2, GPDHp, AT5G44380, AT1G30730, AT1G60730, AT1G64190, GER1, GulLO5, GLY1, AK-HSDH I,
UDG4, AT5G58490, AT1G30710, AT4G20930, KCR1, AT4G17260, AT5G58330, AT5G44360, AT5G51970, IDH-IV, GulLO3, CAD9, BEN1, ChlAKR, NAD-ME2, AT4G30470, NOL, AT5G51030, EDA9, AT3G53910, UGD2, TSC10B, AT1G06690, c-NAD-MDH1, AT1G60690,
GOX3, AT1G79870, GulLO7, AT3G07690, GER2, AT5G42250, c-NAD-MDH3, ADH1, HAOX2, AT1G72190, CRL1, AT1G11770
